Organism: Homo sapiens
Source: Enrichr library Rummagene signatures
Set type: gene sets mined from supplementary tables of open-access papers
Resource: https://rummagene.com/

Labelled up (358):
RNF141, NMRAL1, SAA4, PLXNB2, CCL2, CD82, CXCL2, MYH6, SLC22A3, FAM86B1, PFKP, LCAT, PRUNE2, SLC5A6, STK40, TFCP2L1, MICAL2, PPFIBP2, ULBP3, ULBP2, RHOB, CPM, SLC16A9, FRMD8P1, GMDS,
RRAD, MUSK, ARPP21, CHMP1B, CSPG4, LEP, DDX21, CSPP1, LSM7, TAF6L, SLC26A7, HMG20B, CDC42EP3, ETS2, GPX3, FASN, TWNK, AKR1C3, HMGB3, PLA1A, SQSTM1, NQO1, AGTRAP, LIMK1, STRBP,
ACACB, DHX36, CHRNA1, CMSS1, RARA, PPIA, SLC9A3, WDR4, PCK1, PRRT3, TNFRSF12A, TMEM140, CFLAR, CNOT12, TLE3, QSOX1, TWIST1, LRP4, CYP4B1, AKR1C2, NFAT5, FADS3, LRRN3, ETV5, CKS2,
EHD3, TIMELESS, NNMT, ARPC4, FRMD8, RAB3IP, DUSP4, HMOX1, RYK, DPP3, DNAAF5, CCDC47, FEM1B, SLC39A14, RAB4B, NAP1L1, GADD45A, SYNE2, PRELP, FOSL2, SLC16A6, CTPS1, AKIRIN2, DIAPH1, ABLIM2,
MACIR, GCNT2, LMNB2, GPR180, EGLN1, TNFRSF1A, TBC1D22B, ECHDC3, NSF, PI4KA, CHRND, SERPINA3, PIK3R3, GMEB2, CENPL, BEST3, LMO2, CXCL3, MGST1, EXOSC4, PPAN-P2RY11, TFE3, ALPK1, ADAMTS17, RIPOR1,
PNPLA3, CXCL1, FKBP5, PBRM1, KRAS, TSPAN5, XRCC4, SNN, SCD, ZNHIT2, CGREF1, BAZ1A, MFGE8, PPAN, PPIL4, CHAC1, TGFB3, LIPG, PRKAR1A, TRMT1, PHLDA1, ACSL4, ELL2, CEBPD, NMT1,
PPP4R4, POR, IRAK1, TKT, PHKG2, HK2, TMEM132B, ARHGAP20, GNL3L, POSTN, NLE1, BABAM2, FOXO1, ANKRD1, FNDC3B, MAFF, CARS1, ZC3H12A, SOCS4, ERRFI1, SPEN, HPR, XRN1, SAT1, SH3BP4,
COBL, CLN5, USP31, SSX2IP, KCNN3, ATAD2, SPIDR, ALDH3A2, MTFR1, RANGAP1, PYGB, KANSL1, TRAF7, ABHD2, SLC36A1, MT1X, MMP3, CLN8, ODF2, FCMR, ZNF136, EIF4A1, SLPI, CLIC6, FNTB,
PSMD8, COL12A1, SBNO2, ARMC8, ITGA10, PHC2, AOX1, SYNPO2, TRIM62, TTC39B, PHKA1, FAM222B, CHGB, TRMT6, SAA1, RPS6KA5, SLC22A5, SMAP2, ABCE1, SLC7A6, RNF213, LDLRAD3, SAA2, WFS1, NHLRC2,
KCTD1, WIZ, HP, GLRX, TRAF3IP2, NABP1, VMP1, ZNF333, NRG2, LRRC1, SSRP1, NPR3, RFFL, RANBP3, AKR1C4, NT5C, UGCG, CHD9, SOD2, IL6R, OTUD4, TICAM2, AAK1, NFIL3, SF3A2,
CD2BP2, S100A8, UBALD1, CBFB, SMARCA4, RUNX1, SLC66A1, SLC3A2, ANKRD34A, TATDN1, MFSD12, AMOTL1, CCPG1, FBXO32, ASXL2, SDC4, EZR, ADM, IGF2R, NPC1, APRT, HTATIP2, CDKN1A, PLCXD3, CHURC1-FNTB,
CHST1, DDN, AHCYL1, CST3, VDR, UCK2, PLA2G2A, HEY1, CHI3L1, TSPAN32, ULBP1, ALDH1A3, BYSL, IRAK2, ZNF750, INHBB, PFKFB3, GLUL, VARS1, MPZL2, FAM86B2, MAST4, MT2A, MDM2, EPHX1,
TNS1, ADAMTS1, OLFML2A, PLEKHH1, FADS1, HS2ST1, PPP1R3E, HDAC4, NME1, TMEM163, SURF2, OSBPL6, OSBPL8, URB1, DHCR24, MYBPH, SOCS3, ZNF641, SRXN1, AKR1C1, SURF1, EEF2KMT, MAP3K14, KLHL29, COL25A1,
SLC25A5, YLPM1, SACK1G, FCRLA, NPTX2, SPPL2C, S100A9, SLC38A1, DKC1, QSER1, CEBPA, SLC43A2, EZH1, MVP, DDX28, REPS2, CTSD, UBE2W, RHOU, WDR26, ZNF653, PPRC1, GPATCH4, DCAF1, ZNF655,
OSTM1, FJX1, PCDH20, TACR2, SREBF1, ACACA, BMAL1, TACC2

Gene set: PMC2579334-pone.0003686.s006.xls-mas5 up-Unnamed 15
Study: PMC2579334
